Gene list: GB1
Species: Homo sapiens
Database: Harmonizome dataset CCLE Cell Line Gene CNV Profiles
Description: cell line derived from central nervous system (Cancer Cell Line Encyclopedia)
Set type: cell line
Association: gene-cell line associations by copy number variation of gene across cell lines
Measurement: copy number variation by microarray

High copy number (500):
IL23A, SPRYD4, APOF, MIP, PAN2, TIMELESS, GLS2, STAT2, LINC00474, DELEC1, ASTN2-AS1, PAPPA, NUFIP1, GPALPP1, SNORD59A, SNORD59B, ATP5F1B, BAZ2A, RBMS2, PPP1R1A, PDE1B, TNFSF15, SLC31A2, FKBP15, PRPF4,
RNF183, WDR31, FAM225A, FAM225B, CDC26, MFSD8, MIR148B, GPR84, PTGES3, PRIM1, NACA, RDH16, HSD17B6, CEP78, SDR9C7, NABP2, RNF41, SLC31A1, SLC16A7, COPZ1, ZNF385A, ITGA5, HABP4, LRIG3, LIMK2,
NCKAP1L, ZNF367, LOC158434, HSD17B3, SLC35D2, LINC00092, LOC158435, CDC14B, LRRTM3, ACKR5, ZBTB39, TAC3, MYO1A, NAB2, NEMP1, STAT6, COXFA4L2, SHMT2, R3HDM2, STAC3, MIR2278, LOC100507346, MIR3074, MIR27B, MIR24-1,
MIR23B, FBP1, FBP2, ERCC6L2-AS1, PDE1C, LINC01465, MIRLET7I, MON2, ERCC6L2, MIR1228, NXPH4, LRP1, PPM1H, PRAMEF17, AOPEP, TNFSF8, SLC71A2, ATP6V1G1, WHRN, TMEM268, CST8, TAFA2, TNC, FANCC, PRAMEF19,
LOC391003, AKNA, AMBP, KIF12, MIR455, ZNF618, LOC100505478, TMEFF1, CAVIN4, RAP1GAP, SDK1, USP48, ALAD, POLE3, HDHD3, BSPRY, C9orf43, RGS3, MSANTD3, MSANTD3-TMEFF1, CTNNA3, TEX10, PRAMEF20, LOC283440, FKBP4,
NRIP2, ITFG2, CACNA1C-AS1, INHBC, ORM2, CAND1, LDLRAD2, COL27A1, LARGE1, HSPG2, ASTN2, USP15, ARHGAP9, INHBE, GLI1, DDIT3, MARS1, TMEM51, DDTL, ATP23, MBD6, DCTN2, LOC100506844, INVS, DDT,
KCNMA1, SIRT1, HERC4, ZFP37, POLR3A, RPS24, DLG5-AS1, DLG5, MIR26A2, CTDSP2, SLC46A2, MYPN, LRRC10, MIR3913-2, MIR3913-1, CCT2, FRS2, CROCC, TSFM, AVIL, CFAP20DC, DNAJC12, KIF5A, CYP27B1, METTL1,
EEF1AKMT3, HSDL2, INIP, SNX30, KIAA1958, PIP4K2C, SUSD1, DTX3, SLC26A10P, B4GALNT1, ARHGEF25, OS9, AGAP2-AS1, TSPAN31, CDK4, MARCHF9, AGAP2, MIR4668, ARHGAP22, CTNNBL1, RPL13AP5, MAPK8, SHOC1, TMEM273, FAM170B-AS1,
FAM170B, MIR4294, VSTM4, UGCG, ABHD12, SEMA4D, PTBP3, LRRC18, GADD45G, TIMM23, MIR4273, LINC00960, FRG2C, ZNF883, NINL, WDFY4, ZNF502, KIAA1143, KIF15, ZNF501, MIR1324, C10orf53, OGDHL, C10orf71, FAM86DP,
DRGX, CES1, MIR564, TMEM42, ZDHHC3, TGM4, MSMB, NCOA4, PGBD3, XCR1, CCR1, CXCR6, SLC18A3, LARS2-AS1, CHAT, LARS2, LIMD1, LIMD1-AS1, SLC6A20, CCR9, EXOSC7, CLEC3B, CDCP1, ZNF660, ZNF197,
ZNF35, CACNA1C, TMEM158, ERCC6, RTP3, CCR2, CCR5, CCR3, ITIH1, GNL3, SPCS1, SNORD69, SNORD19, NEK4, SNORD19B, GLT8D1, FYCO1, SACM1L, IQCF3, TEX264, IQCF4P, GRM2, IQCF6, DUSP7, LINC00696,
MIR5688, IQCF5, IQCF1, IQCF2, LZTFL1, SELENOK, ACTR8, CHDH, CCRL2, LTF, FEZF2, DCAF1, MIR4787, MANF, RBM15B, MIR135A1, GLYCTK, MUSTN1, STIMATE, STIMATE-MUSTN1, RFT1, CRIPTO, LRRC2, ALS2CL, TMIE,
ITIH3, ITIH4, PRSS50, LOC100132146, BAP1, RAD54L2, PTPRG-AS1, ACY1, GPR62, RPL29, RRP9, ABHD14A, PCBP4, PARP3, ABHD14B, POC1A, ABHD14A-ACY1, GBE1, IL17RB, HEMK1, C3orf18, PRKCD, MAPKAPK3, CISH, ZKSCAN7,
CEP15, CACNA2D3-AS1, LRTM1, CYB561D2, TMEM115, ZMYND10, NPRL2, MIRLET7G, WDR82, SPATA12, CNTN3, DNAH1, PHF7, TNNC1, SEMA3G, NISCH, PBRM1, ALAS1, TWF2, TLR9, MIR548Q, WNT5A, NICN1, ZNF717, GINS1,
TCTA, AMT, HTR1F, IFRD2, HYAL3, NAA80, HYAL1, TASOR, HYAL2, TUSC2, PDE12, CCDC66, MST1, APEH, ESRG, DAG1, QARS, USP19, WDR6, MIR425, NDUFAF3, DALRD3, MIR191, IMPDH2, P4HTM,
HESX1, QRICH1, ASB14, ARHGEF3-AS1, PPM1M, IL17RD, CACNA2D2, CACNA1D, SORCS1, DENND6A, ARF4, CDHR4, MST1R, MON1A, AMIGO3, GMPPB, RNF123, LINC00698, MIR5193, INKA1, IP6K1, STAB1, ROBO1, PTH1R, MYL3,
RBM5-AS1, NRADDP, WASHC2A, CCDC12, RASA4CP, USP4, SPDYE1, SCAP, RBM6, MIR4271, C3orf62, RASSF1, TKT, BSN, BSN-DT, LAMB2P1, LAMB2, KLHDC8B, CIMIP7, CCDC71, GNAI2, SEMA3B, LSMEM2, ARIH2, APPL1,
RHOA, STARD3NL, FRMPD2, ORM1, LINC02915, UQCC5, NT5DC2, UBA7, CAMKV, TRAIP, AGAP6, ARIH2OS, AOAH-IT1, HERPUD2, C3orf38, ZNF654, NBEAL2, MAGI1-AS1, MIR1200, SETD2, ERC2-IT1, AOAH, ROBO2, AGAP7P, PRPS1L1,
SNX13, CADM2-AS2, GPX1, GPR141, SFRP4, EPDR1, NME8, JMJD7, PLA2G4B, JMJD7-PLA2G4B, ELP6, ARHGEF3, DNAH12, IHO1, MATCAP2, ASAH2, ANLN, TSLIG3B, RASGRP1, LINC02694, SPRED1, RBM5, DPY19L2P1, SEPTIN7, DOCK3,
WNK2, PTPN23, EEPD1, LOC401324, AP5Z1, MIR4656, DPY19L1, ZDHHC4, EHD4, FOXK1, INTS15, ZNF853, MRPL42P5, VPS41, ZNF12, CFAP144P1, PRKAR2A, RPUSD2, NPSR1, NPSR1-AS1, SLMAP, CHMP2B, POU1F1, MIR4310, MIR4795

Low copy number (345):
SLC10A2, PLCH1, NYAP2, INPP5D, PTPN13, EQTN, MOB3B, CC2D2A, TUBB8, MIR491, TMEM121, TEX22, JAG2, CLBA1, CDCA4, GPR132, MTA1, PACS2, NUDT14, BTBD6, TEDC1, CRIP2, CRIP1, PITRM1-AS1, FBXL5,
LINC00705, MANCR, AKR1C8, AKR1C1, PITRM1, UNQ6494, BRF1, DBNDD1, KLF6, AKR1C2, IDI1, IDI2-AS1, GTPBP4, IDI2, LINC00200, LARP4B, SYTL2, PLAA, CAAP1, IFT74, LOC100506422, LINC00700, ADARB2-AS1, AKR1E2, DIP2C-AS1,
MIR5699, CERS6, SPIRE1, PFKP, AKR1C4, ZMYND11, MIR873, MIR876, FAM217B, PPP1R3D, SYCP2, PID1, ARFGEF2, ZNFX1, LINC00494, AKR1C6P, MIR4533, MIR4758, RBBP8NL, CABLES2, RPS21, GUSBP1, OGFR, MRGBP, MIR646HG,
CDH26, SLCO4A1, SLCO4A1-AS1, MIR133A2, COL9A3, DPH3P1, TCFL5, RCL1, PSMA7, MIR1257, HRH3, ADRM1, LAMA5, DDX27, CSE1L, AKT3, FAM81B, CAMK2D, WDR37, AKR1C3, BHLHE23, GID8, SLC17A9, PDGFD, LSM14B,
MTG2, TRPC6, VBP1, OBI1-AS1, PREX1, LINC00659, DIDO1, MIR1-1, CRMA, STAU1, OSBPL2, KCTD20, SNTG1, MIR31HG, TEK, GATA5, MIR1-1HG, SS18L1, IFNA7, IFNA10, SLC9A8, LINC00701, PLPP6, OR2T5, CPA6,
B4GALT5, INSL4, CDC37L1, RLN2, DHX35, MIR101-2, IFNA4, SNAPC3, LOC339568, INSL6, CNOT6, ALK, TPD52L3, RANBP6, MIR4665, UHRF2, IL33, MLANA, ERMP1, SPATA6L, CD274, ELK2AP, MPP7, MAFB, ENOX1,
BRD10, HACD4, CSRNP2, TMPRSS12, RIC1, PDCD1LG2, TAMALIN, ATG101, ACVR1B, CER1, IFNA21, IFNA16, LINC01235, IFNB1, LETMD1, TMT1A, HIGD1C, KRT7, LINC00592, KRT81, FAM186A, IFNW1, DMAC1, FIGNL2, ANKRD33,
NR4A1, MPDZ, ALOX5AP, NTSR1, ZDHHC21, PSIP1, GFPT2, KRT80, SLC4A8, KRT82, DAZAP2, BIN2, POU6F1, TFCP2, SLC11A2, RLN1, LINC02874, FOCAD, DIP2C, TUSC1, IFNK, C9orf72, SLC1A1, SHANK2, PLCG1,
LOC389705, TTC39B, SCN8A, CELA1, KRT86, SMAGP, MTSS1, ACVRL1, LINC00583, ARHGEF10, IFNA17, TOP1, ZHX3, GALNT6, TYRP1, LARP4, TMEM191B, PI4KAP1, CCDC171, RIMBP3, ATF1, REXO6P, DIP2B, CNTN5, TUSC7,
DMRTA1, SSR3, TIPARP-AS1, TIPARP, PA2G4P4, LINC00881, CCNL1, DYRK2, AK3, SLC33A1, IFNA14, MIR1279, LYZ, YEATS4, IFNA5, LURAP1L, KRT83, KCNAB1-AS2, LEKR1, LINC00880, TRIM59, SMC4, SCARNA7, OR2T2, C3orf80,
MIR15B, MIR16-2, PTX3, SLC66A1LP, KRT84, GMPS, LXN, GFM1, IFT80, CPSF6, IL12A, MIR3919, KCNAB1-AS1, KPNA4, MLF1, MISO1, LOC100507250, SLC35E3, SHOX2, RAP1B, SNORA70G, LINC01239, XRN1, ATR, LINC00886,
KLHL9, RAP2B, CPM, NUP107, MDM2, MFSD1, RARRES1, PFKFB3, TP63, LINC00941, SPANXN4, LOC100507537, DHX36, IFNA6, IFNA13, IFNG, IL26, IFNA2, FLJ13224, SINHCAF, DENND5B-AS1, LINC02877, SAXO6, IL22, LOC100507389,
PAQR9, GK5, ARHGEF26, CAPRIN2, AMN1, LRRC19, IFNA22P, GPR149, TRPC1, HOXD1, HOXD3, HOXD4, MIR10B, HAGLR, VEPH1, LOC100289361, LINC01020, ETFBKMT, OR2T3, DDX11, P2RY1, CHST2, CDH4, LINGO2, MIR1246,
LINC01116, ARHGEF26-AS1, SIAH2, ERICH6, MIR1258, MME, GLDC, SLC39A12, PLS1, MTX2, HOXD-AS2, HOXD12, HOXD10, HOXD11, HOXD8, HOXD9, TM4SF1, TM4SF18, WWTR1-AS1, TM4SF4
